Transcription factor: ZIM3 (zinc finger imprinted 3)
Species: Homo sapiens
Database: ChEA3 tissue library, osteoblast
Content: genes co-expressed with the factor in samples of this tissue

Co-expressed genes (300):
AGXT, INGX, CFAP54, HAP1, CYP4B1, SPP2, ACBD7, CRX, ZNF556, CYSLTR1, IZUMO2, SLC36A2, CCDC27, AL353898.1, RP11-804M7.1, MTND4P30, HRG, PGA3, MAST1, NANOG, SVOP, C4orf36, AL691477.1, TMEM105, AC073065.3,
RP11-331G2.6, HAMP, ATAD3C, ASTN2, TPSB2, KLK10, ADRA1A, PRND, RASAL1, COL28A1, MGC2752, ELOCP33, CD22, KLHL6, GNRHR2, REXO1L1P, RP11-270M14.1, HERC2P8, DYDC1, CA5A, CDC42BPG, ATCAY, AC010287.1, BEND2, KIF1C,
CD300LG, CD33, GDA, ITGAL, CES3, L2HGDH, SCN2B, IL12RB1, RASSF6, APOBEC3A, CTD-2521M24.4, ANP32B, MS4A4E, CFAP74, AP005901.1, MAP4K1, IL10, FCAR, STUM, RP4-569D19.5, LILRA2, TMPRSS3, FUT6, FCRL2, RP11-809N15.3,
SLC4A5, EPHA10, SLC26A8, PCDH11Y, KCNJ5, CUX2, HSD17B13, GHRH, HBG2, ADIPOQ, HP, FGD2, HERC2P5, ZAN, NLRP12, YWHAQP5, IL40, AC156455.2, MAB21L3, RP11-10O17.1, SLC24A4, RIMS2, HMCN2, TMEM266, PADI4,
BCL2L15, HMGB1P8, MORC4, DDX25, MUC4, NOTCH4, HNRNPA1P40, RP11-153M7.3, FAM221A, CHRNB4, SGSM1, RP11-483E23.2, MC2R, DLGAP3, LRRTM4, BTNL9, GOLGA6L2, KIR2DL4, CFAP92, AC004824.1, AC004824.2, SRRM4, VAV1, AC008565.1, ATP1A4,
RP11-69A21.2, PRSS40A, MTND4P8, CTC-539A10.7, OR7E41P, OR8B2, RP11-560A7.1, RP11-822E23.5, GFI1B, CNN2P3, KRTAP12-1, IL9RP2, KRTAP10-1, OR51G1, CH17-53B9.4, GYG2P1, RASGRP3, SMIM31, CD3D, MUC6, GPR142, OR7E25P, VN2R3P, CTB-88F18.2, AHCYP5,
OTOP3, LA16C-60G3.7, AC073333.1, P2RX5-TAX1BP3, NIFKP8, DNAH9, KRTAP19-2, RP11-185O21.1, RP11-96J19.4, RP11-983G14.5, SSX8P, AC009299.4, BP-2168N6.1, RP11-8P13.1, RP11-183E24.1, ABC7-481722F1.1, AC004006.2, AC005626.3, AC007568.1, AC011233.2, AC068831.12, AC073143.1, AC079776.6, AC093698.4, AC104843.4,
AC105443.2, AC113618.2, AC130464.1, AC134915.1, AC144838.3, AF003529.2, AF146191.8, AF238378.7, AFM, AGGF1P7, AL133247.3, AL591704.9, AP000350.7, AP000648.6, APOBEC1, ARL2BPP7, ACNATP, BIRC8, BMI1P1, BNIP3P31, C1QBPP1, CABP2, CARTPT, CATSPER4, CCT4P1,
CEACAM4, CH17-118O6.4, CH17-223I5.1, CHEK2P3, CLEC6A, CLRN2, CT45A2, CT45A8, CTA-150C2.20, CTB-23I7.2, CTBP2P1, CTC-360J11.6, CTC-447K7.1, CTC-457E21.7, CTC-499B15.1, CTD-2017D15.1, CTD-2151A2.3, CTD-2267G17.2, CTD-2343P13.1, CTD-2355J17.2, CTHRC1P1, CUL4AP1, CYCSP44, CYP2AC1P, CYP4F10P,
DEFA4, DEFB121, DUX4L8, EIF5P2, ELK2AP, ELL2P2, ELL2P3, EXOGP1, FGF3, FXYD6P2, GAPDHP26, GHC-1077H7.2, MAS1LP2, GS1-164F24.1, GS1-388B5.6, GS1-466O4.2, GU182343.1, GU182353.1, GZMOP, HBBP1, HIGD1AP15, HINT2P1, H2BC1, H2BC2P, HMGB1P15,
HMGB1P32, HMGN2P21, HNRNPMP2, HOMER2P2, HSPA8P17, HSPE1P24, IGHEP1, IGHV1-24, IGHV3-20, IGHV3-36, IGHV3-71, IGHV4-61, IGHV7-27, IGHVII-44-2, IGHVII-60-1, IGHVIII-2-1, IGKV1D-16, IGKV2-18, IGKV2-19, IGKV2-38, IGKV2D-29, IGKV2OR2-2, IGKV2OR2-7, IGKV2OR2-7D, IGKV2OR2-8,
IGKV3-31, IGKV3D-11, IGKV3D-25, IGKV3OR2-5, IGKV5-2, IGKV6D-41, IGLJ5, IGLV2-11, IGLV3-13, IGLV3-24, IGLV3-30, IGLV3-31, IGLV7-35, JKAMPP1, KB-1247B1.1, KRT128P, KRT8P30, KRT8P37, KRTAP10-13P, KRTAP21-3, KRTAP24-1, KRTAP5-14P, KRTAP6-3, KRTAP9-2, KSR1P1
